# hypomyelinating leukodystrophy 7

Organism: Saccharomyces cerevisiae S288C
Source: Alliance of Genome Resources disease annotations
Evidence codes: IEA electronic annotation; IMP mutant phenotype; ISS sequence or structural similarity

A hypomyelinating leukodystrophy characterized by autosomal recessive inheritance of hildhood onset of progressive motor decline manifest as spasticity, ataxia, tremor, and cerebellar signs, as well as mild cognitive regression that has material basis in homozygous or compound heterozygous mutation in the POLR3A gene on chromosome 10q22.

Associated genes (1):
- RPO31 (DNA-directed RNA polymerase III core subunit RPO31): implicated, IMP PMID:33148458; ISS based on POLR3A (Hsa) PMID:33148458 | implicated via orthology, IEA based on POLR3A (Hsa), Polr3a (Mmu)

Identifier: DOID:0060794
Synonyms: 4H leukodystrophy 1; 4H syndrome; ADDH; ataxia, delayed dentition, and hypomyelination; ataxia-delayed dentition-hypomyelination syndrome; odontoleukodystrophy; dentoleukoencephalopathy
Parent terms: is a autosomal recessive disease; is a hypomyelinating leukodystrophy; is a anodontia; is a hypogonadism; is a Ataxia
